Brain Infarction
Homo sapiens, DisGeNET, all sources

UMLS: C0751955
Class: Disease or Syndrome

Score 0.3 or more (5):
FGF2, PLAT, CYBB, GPR17, SIRT1

Score 0.1 to 0.3 (16):
- IL1B (interleukin 1 beta)
- ADK (adenosine kinase)
- AIF1 (allograft inflammatory factor 1)
- CTSB (cathepsin B)
- HGF (hepatocyte growth factor)
- HNMT (histamine N-methyltransferase)
- IGF2 (insulin like growth factor 2)
- MDK (midkine)
- MSI1 (musashi RNA binding protein 1)
- PDGFB (platelet derived growth factor subunit B)
- TBXAS1 (thromboxane A synthase 1)
- PARG (poly(ADP-ribose) glycohydrolase)
- BECN1 (beclin 1)
- ADIPOQ (adiponectin, C1Q and collagen domain containing)
- NES (nestin)
- ADNP (activity dependent neuroprotector homeobox)

Score below 0.1, mostly text-mined (93):
IL6 CRP ACE NOS3 AGT AGTR1 CD40 F5 MMP9 TNF TP53 VEGFA SACM1L TSPAN33 APLNR APOA1 AQP1 STS BCL2 CASP3 CAT CHI3L1 CHM CRMP1 CSF1R
CSF3 CTSG CX3CR1 CYBA DLD FLT4 GAS6 GDNF GPLD1 HFE HMGB1 IFNB1 IL10 LPL MPO MTHFR PAEP SLC26A4 PECAM1 PLD1 PLD2 PPARG PREP PRKCH PSMC6
RELA REN SLC1A1 SLC19A1 SOD1 ST2 STAT6 SYT1 THBD TRAF3 TRAF6 TRPC1 UCP2 UTRN VCAM1 FZD1 KLF11 DENR CDKL1 SLC25A14 DNM1L MPZL2 SORBS1 SIRT3 CDK20
DAPK2 PTPN22 IL17B PYCARD IL20 GORASP1 WNK1 MINDY4 WNT3A IL33 ACP4 NLRP3 TAF8 NUP43 MIR451A MIR499A C20orf181 H3P30
